Organism: Homo sapiens
Source: Harmonizome dataset GeneRIF Biological Term Annotations
Set type: biological term
Association: gene-biological term associations from literature-supported statements describing functions of genes
Measurement: association by literature curation

Genes (51):
- ARF6 (ARF GTPase 6)
- C8G (complement C8 gamma chain)
- CCL5 (C-C motif chemokine ligand 5)
- CCR5 (C-C motif chemokine receptor 5)
- CD160 (CD160 molecule)
- CD207 (CD207 molecule)
- CD244 (CD244 molecule)
- CD27 (CD27 molecule)
- CD28 (CD28 molecule)
- CTAG1B (cancer/testis antigen 1B)
- CXCL10 (C-X-C motif chemokine ligand 10)
- CXCR3 (C-X-C motif chemokine receptor 3)
- EOMES (eomesodermin)
- ERBB2 (erb-b2 receptor tyrosine kinase 2)
- FPR1 (formyl peptide receptor 1)
- FPR2 (formyl peptide receptor 2)
- GNLY (granulysin)
- GZMB (granzyme B)
- HAVCR2 (hepatitis A virus cellular receptor 2)
- HLA-E (major histocompatibility complex, class I, E)
- IDO1 (indoleamine 2,3-dioxygenase 1)
- IFNA1 (interferon alpha 1)
- IFNA2 (interferon alpha 2)
- IFNG (interferon gamma)
- IFNL3 (interferon lambda 3)
- IL10 (interleukin 10)
- IL15 (interleukin 15)
- IL2 (interleukin 2)
- IL21 (interleukin 21)
- IL2RA (interleukin 2 receptor subunit alpha)
- ITGAL (integrin subunit alpha L)
- KLRD1 (killer cell lectin like receptor D1)
- KLRK1 (killer cell lectin like receptor K1)
- LILRB1 (leukocyte immunoglobulin like receptor B1)
- MAGEC2 (MAGE family member C2)
- OS9 (OS9 endoplasmic reticulum lectin)
- PAEP (progestagen associated endometrial protein)
- PLCG1 (phospholipase C gamma 1)
- PPARG (peroxisome proliferator activated receptor gamma)
- PRF1 (perforin 1)
- PRKCQ (protein kinase C theta)
- PTPN6 (protein tyrosine phosphatase non-receptor type 6)
- SERPINB9 (serpin family B member 9)
- SH3BP2 (SH3 domain binding protein 2)
- STX7 (syntaxin 7)
- TBX21 (T-box transcription factor 21)
- TLR4 (toll like receptor 4)
- TNF (tumor necrosis factor)
- TNFRSF9 (TNF receptor superfamily member 9)
- TNFSF9 (TNF superfamily member 9)
- UNC13D (unc-13 homolog D)

Gene list: cytolytic
